Disease: dilated cardiomyopathy 1M
Species: Homo sapiens
Database: GenCC gene-disease validity submissions
Identifier: MONDO:0011840

Genes (1):
- CSRP3 (cysteine and glycine rich protein 3): limited (autosomal dominant, Ambry Genetics); limited (autosomal dominant, ClinGen) PMID:9039266 PMID:12507422; limited (autosomal dominant, Labcorp Genetics (formerly Invitae)) PMID:14567970 PMID:19412328
